Organism: Homo sapiens
Source: DisGeNET, all sources
Class: Pathologic Function

Score 0.3 or more (156):
ASAH1 ZFHX3 OPN1SW CALU CAMK2D CASQ2 CAV1 CAV2 CDK6 CDKN1A CFL2 CGA NKX2-5 CYP2C19 DGKB ACE DES EDN1 EPHA3 ERBB4 ESR2 FGF5 GATA4 GJA5 NR3C1
GTF2I GYPC HSF2 HSPG2 HTR4 IGF1R KCNA5 KCND3 KCNH2 KCNJ5 KCNN2 KCNN3 KIF3C SMAD7 MAPT MYH6 MYH7 MYO1C NACA NOS3 NPPB PAK2 PITX2 PKP2 PLN
PRRX1 PPP2R3A PSMB7 PTK2 RPL3L RPS2 ATXN1 SCN5A SCN10A SELE SGCA SLIT3 SORL1 SOX5 SOX15 TBX5 THRB TTN VWF WIPF1 WNT3 WNT8A XPO1 LHX3 SSPN
DPF3 CUL4A PPFIA4 TNFSF12 HERC1 HIP1R NEURL1 CYTH1 HAND2 AKAP6 MYOT GOSR2 CREB5 SH3PXD2A USP34 ARNT2 WDR1 USP3 KCNE2 HCN4 UST UBE4B COG5 NEBL SNRNP27
PHLDA1 SCMH1 XPO7 CAND2 FRMD4B CEP68 SYNE2 SUN1 SIRT1 SPATS2L LRIG1 SLC27A6 MEX3C TUBA8 CASZ1 MBD5 GOPC FBRSL1 ZNF462 MYOZ1 GNB4 IRF2BPL NUCKS1 REEP1 ARMH3
ARHGAP10 SYNPO2L LRMDA MYPN MYO18B AGBL4 AOPEP NAV2 PHLDB2 MYOCD FBXO32 ZPBP2 MIR1-1HG LINC00477 BEST3 GCOM1 SLC9B1 XXYLT1 DNAH10 REEP3 KDM1B SLC35F1 RBM20 C1orf185 LINC01142
LRRC10 TEX41 MIR30B LINC01426 TTN-AS1 MIR6500

Score 0.1 to 0.3 (1):
- MYL4 (myosin light chain 4)

Disease: familial atrial fibrillation
UMLS: C3468561
